# hemarthrosis

Organism: Homo sapiens
Source: Alliance of Genome Resources disease annotations
Evidence codes: IEA electronic annotation

Bleeding into the joints. It may arise from trauma or spontaneously in patients with hemophilia.

Associated genes (1):
- F8 (coagulation factor VIII): implicated via orthology, IEA based on F8 (Rno)

Identifier: DOID:801
Synonyms: Hemarthroses
Parent terms: is a arthropathy; is a Hemorrhage
